Organism: Sus scrofa
Source: Gene Ontology annotations
Aspect: biological process
Evidence codes: IEA electronic annotation; IMP mutant phenotype; ISS sequence or structural similarity

Genes annotated directly (2):
- RACK1 (receptor for activated C kinase 1): involved in, ISS; IEA
- SIGLEC1 (sialic acid binding Ig like lectin 1): involved in, IMP (occurs in alveolar macrophage) PMID:22630829

Genes annotated directly: involved in, IEA (5):
PRTN3, ADIPOQ, DYSF, PIP4P2, PLSCR1

GO term: negative regulation of phagocytosis
Any process that stops, prevents, or reduces the frequency, rate or extent of phagocytosis.
Identifier: GO:0050765
Synonyms: down regulation of phagocytosis; down-regulation of phagocytosis; downregulation of phagocytosis
Parent terms: is a negative regulation of endocytosis; is a regulation of phagocytosis
Regulates: negatively regulates phagocytosis
